LY2794193
Homo sapiens, Probes & Drugs

Targets (4):
- GRM2 (glutamate metabotropic receptor 2): biochemical pActivity 6.97
- GRM3 (glutamate metabotropic receptor 3): biochemical pActivity 6.97
- GRM4 (glutamate metabotropic receptor 4): cellular pActivity 4.93
- GRM6 (glutamate metabotropic receptor 6): cellular pActivity 5.71
